Organism: Homo sapiens
Source: Enrichr library Virus-Host PPI P-HIPSTer 2020
Set type: human proteins that interact, or are predicted to interact, with a virus or viral protein
Resource: http://phipster.org/

Genes (77):
- ABCA1 (ATP binding cassette subfamily A member 1)
- ABCA10 (ATP binding cassette subfamily A member 10)
- ABCA12 (ATP binding cassette subfamily A member 12)
- ABCA2 (ATP binding cassette subfamily A member 2)
- ABCA3 (ATP binding cassette subfamily A member 3)
- ABCA5 (ATP binding cassette subfamily A member 5)
- ABCA6 (ATP binding cassette subfamily A member 6)
- ABCA7 (ATP binding cassette subfamily A member 7)
- ABCA8 (ATP binding cassette subfamily A member 8)
- ABCA9 (ATP binding cassette subfamily A member 9)
- ABCB1 (ATP binding cassette subfamily B member 1)
- ABCB10 (ATP binding cassette subfamily B member 10)
- ABCB11 (ATP binding cassette subfamily B member 11)
- ABCB4 (ATP binding cassette subfamily B member 4)
- ABCB5 (ATP binding cassette subfamily B member 5)
- ABCB8 (ATP binding cassette subfamily B member 8)
- ABCB9 (ATP binding cassette subfamily B member 9)
- ABCC1 (ATP binding cassette subfamily C member 1 (ABCC1 blood group))
- ABCC10 (ATP binding cassette subfamily C member 10)
- ABCC11 (ATP binding cassette subfamily C member 11)
- ABCC12 (ATP binding cassette subfamily C member 12)
- ABCC3 (ATP binding cassette subfamily C member 3)
- ABCC5 (ATP binding cassette subfamily C member 5)
- ABCC6 (ATP binding cassette subfamily C member 6)
- ABCC8 (ATP binding cassette subfamily C member 8)
- ABCC9 (ATP binding cassette subfamily C member 9)
- ABCD2 (ATP binding cassette subfamily D member 2)
- ABCE1 (ATP binding cassette subfamily E member 1)
- ABCG2 (ATP binding cassette subfamily G member 2 (JR blood group))
- ABCG4 (ATP binding cassette subfamily G member 4)
- ABCG5 (ATP binding cassette subfamily G member 5)
- ABCG8 (ATP binding cassette subfamily G member 8)
- APP (amyloid beta precursor protein)
- ATM (ATM serine/threonine kinase)
- BRCA1 (BRCA1 DNA repair associated)
- CFTR (CF transmembrane conductance regulator)
- CHTF18 (chromosome transmission fidelity factor 18)
- CSNK2A1 (casein kinase 2 alpha 1)
- CTNNB1 (catenin beta 1)
- EGFR (epidermal growth factor receptor)
- ELAVL1 (ELAV like RNA binding protein 1)
- ESR1 (estrogen receptor 1)
- EZR (ezrin)
- FN1 (fibronectin 1)
- GRB2 (growth factor receptor bound protein 2)
- HSPA4 (heat shock protein family A (Hsp70) member 4)
- HSPA5 (heat shock protein family A (Hsp70) member 5)
- MSH2 (mutS homolog 2)
- MSN (moesin)
- NEDD8 (NEDD8 ubiquitin like modifier)
- OPA1 (OPA1 mitochondrial dynamin like GTPase)
- PIK3CA (phosphatidylinositol-4,5-bisphosphate 3-kinase catalytic subunit alpha)
- PSMD4 (proteasome 26S subunit ubiquitin receptor, non-ATPase 4)
- RAD23B (RAD23 nucleotide excision repair protein B)
- SFN (stratifin)
- SRC (SRC proto-oncogene, non-receptor tyrosine kinase)
- STAT1 (signal transducer and activator of transcription 1)
- STAT3 (signal transducer and activator of transcription 3)
- SUMO1 (small ubiquitin like modifier 1)
- SUMO2 (small ubiquitin like modifier 2)
- TAP1 (transporter 1, ATP binding cassette subfamily B member)
- TAP2 (transporter 2, ATP binding cassette subfamily B member)
- TARS1 (threonyl-tRNA synthetase 1)
- TERF1 (telomeric repeat binding factor 1)
- TERF2 (telomeric repeat binding factor 2)
- TK1 (thymidine kinase 1)
- TRIM28 (tripartite motif containing 28)
- UBB (ubiquitin B)
- UBC (ubiquitin C)
- UBD (ubiquitin like modifier D)
- VCP (valosin containing protein)
- YWHAB (tyrosine 3-monooxygenase/tryptophan 5-monooxygenase activation protein beta)
- YWHAE (tyrosine 3-monooxygenase/tryptophan 5-monooxygenase activation protein epsilon)
- YWHAG (tyrosine 3-monooxygenase/tryptophan 5-monooxygenase activation protein gamma)
- YWHAH (tyrosine 3-monooxygenase/tryptophan 5-monooxygenase activation protein eta)
- YWHAQ (tyrosine 3-monooxygenase/tryptophan 5-monooxygenase activation protein theta)
- YWHAZ (tyrosine 3-monooxygenase/tryptophan 5-monooxygenase activation protein zeta)

Gene set: Human adenovirus 50 maturation protein IVa2 (gene: IVa2)
